Organism: Escherichia coli K-12
Source: Gene Ontology annotations
Aspect: molecular function
Evidence codes: IBA biological aspect of ancestor; IDA direct assay; IEA electronic annotation

Genes annotated directly (1):
- lpxB: enables, IDA PMID:3049593; IDA PMID:6370995; IEA; IBA

GO term: lipid-A-disaccharide synthase activity
Catalysis of the reaction: a lipid X + a UDP-2-N,3-O-bis[(3R)-3-hydroxyacyl]-alpha-D-glucosamine = a lipid A disaccharide + UDP + H+.
Identifier: GO:0008915
Parent terms: is a UDP-glycosyltransferase activity; is a hexosyltransferase activity
